Organism: Homo sapiens
Source: Enrichr library Elsevier Pathway Collection
Set type: genes taking part in a curated pathway
Resource: http://www.transgene.ru/disease-pathways/

Genes (29):
- BAD (BCL2 associated agonist of cell death)
- BAX (BCL2 associated X, apoptosis regulator)
- BCL2 (BCL2 apoptosis regulator)
- BCL2L1 (BCL2 like 1)
- BID (BH3 interacting domain death agonist)
- CASP1 (caspase 1)
- CASP3 (caspase 3)
- CASP9 (caspase 9)
- CHGA (chromogranin A)
- CHGB (chromogranin B)
- CRYAB (crystallin alpha B)
- CYBB (cytochrome b-245 beta chain)
- CYCS (cytochrome c, somatic)
- DERL1 (derlin 1)
- DNAJB1 (DnaJ heat shock protein family (Hsp40) member B1)
- HSPA1A (heat shock protein family A (Hsp70) member 1A)
- HSPA5 (heat shock protein family A (Hsp70) member 5)
- HSPB1 (heat shock protein family B (small) member 1)
- HSPB8 (heat shock protein family B (small) member 8)
- KIFAP3 (kinesin associated protein 3)
- NEFL (neurofilament light chain)
- RAC1 (Rac family small GTPase 1)
- RNF19A (ring finger protein 19A, RBR E3 ubiquitin protein ligase)
- SOD1 (superoxide dismutase 1)
- TARDBP (TAR DNA binding protein)
- TP53 (tumor protein p53)
- VDAC1 (voltage dependent anion channel 1)
- VEGFA (vascular endothelial growth factor A)
- XIAP (X-linked inhibitor of apoptosis)

Gene list: SOD1 Mutation
